# mRNA localization resulting in post-transcriptional regulation of gene expression

Organism: Mus musculus
Source: Gene Ontology annotations
Aspect: biological process
Evidence codes: IGI genetic interaction; IMP mutant phenotype

Any process that modulates the frequency, rate or extent of gene expression after the production of a mRNA transcript by its transport into, or maintenance in, a specific location within the cell.

Genes annotated directly (3):
- A1cf (APOBEC1 complementation factor): acts upstream of or within, IGI with Lep PMID:20541607
- Ckap5 (cytoskeleton associated protein 5): acts upstream of or within, IMP (occurs in oligodendrocyte; occurs in spinal cord) PMID:28063167; IMP (occurs in oligodendrocyte; occurs in cerebellum) PMID:28063167
- Zfp385a (zinc finger protein 385A): acts upstream of or within, IMP PMID:16286649

Identifier: GO:0010609
Synonyms: mRNA localisation resulting in posttranscriptional regulation of gene expression; mRNA localization resulting in posttranscriptional regulation of gene expression; posttranscriptional regulation of gene expression by mRNA localisation; posttranscriptional regulation of gene expression by mRNA localization
Parent terms: is a intracellular mRNA localization; is a post-transcriptional regulation of gene expression
